Organism: Mus musculus
Source: Enrichr library ESCAPE
Set type: gene sets from embryonic stem cell studies: binding targets, perturbation responses, interactions and screen hits
Resource: http://www.maayanlab.net/ESCAPE/

Up-regulated or higher (352):
Zfp677, Lrrc8c, Zscan5b, Dgki, Crnde, Pnoc, Nrxn1, Cxcl10, Spem1, Magea9, Kcnf1, Fthl17f, Wfdc17, Neurog3, Snora62, C230040D14, Ca4, Serpina3h, Muc4, Kank4os, Grin1, Lrrk2, Cldn7, 9130001E16Rik, Or1e22,
Dkk1, Pla2g12b, Tmcc3, Cplx2, Defb26, Arih2, Ctxn3, Acta1, 8430430B14Rik, Slc19a3, Rnase12, Apol7e, Frg2f8, Fndc3c1, Mageb11, Dmkn, Fam240a, Mab21l4, EG668730, D930007N19Rik, Sh3pxd2a, 5031410I06Rik, Cryba2, Fthl17e, Shisa3,
Or4p8, Lratd2, Gtsf1, Cntnap2, Anxa3, AI848258, Dcst1, Camk2a, Cops3, Fam111a, Kis2, Tacstd2, Zfpm2, 4933405E24Rik, Mall, Tagln2, Wnt16, Lratd1, Bace2, Ptpre, Klb, A730075L09Rik, Tril, Nat2, Asb9,
Zmynd10, Tcstv6a, Vrtn, Gpc2, Olfr242, Ogn, Serpinb10, BC053393, Klk12, Flg2, Slitrk4, Gbp2b, Ribc2, 4921511C10Rik, Mrtfa, Csrp3, H3c13, Efemp1, Adipoq, Serpinh1, Gast, Herc6, Krt7, Pklr, Fnd3c2,
2310065F04Rik, Raly, Mageh1, Rgs7bp, Ciita, Vmn2r4, Zcchc18, Apbb1ip, Hes3, 1110032F04Rik, A330023F24Rik, Btn1a1, Eya2, Glt1d1, BC066135, Gm20558, 4930422C21Rik, Or5p51, Or14a260, Cnga3, Sh2d1a, 9130008F23Rik, Prss23, Plac8, Tac2,
Maml2, Helt, Adam34, Cd209b, Calhm5, Tspan8, Toporsl, Mfap3l, Sorbs2, 1700008H02Rik, Bmp8b, Ankrd34a, H1f3, Gata6, Tmem35a, Plekhs1, Cyp4f14, 9430047G12Rik, Apof, Nxf3, Itsn1, Tceal5, Amelx, Btla, Edn1,
Thoc5, Or52n3, Ctla2a, Gimap7, A230083N12Rik, Gpr171, Timp4, Lgi1, Wnt7a, Mcc, Tecta, Plcd4, C1qtnf9, LOC432875, Gabrp, Jph4, Krt19, Mt4, Mogat2, Vgll3, Cacna2d2, Ckm, Iglc3, Nog, Lef1,
1700097N02Rik, Fhl2, Cysltr1, Iqcf5, Morrbid, Ovol1, Rfx3, 2310043L19Rik, Or4c116, Wdr95, Tagln, Actg-ps1, Ifitm6, Osm, Ackr4, Gcm2, Apol6, Itgb8, Gm5533, Mir9-2hg, Mtnr1b, Resp18, Lhx3, Defb10, Lgals7,
Thbs1, Bnipl, Loxl4, Prom1, Dab2, Slc25a18, Nr1h4, Tcim, Sema6a, Dlx1as, Tmed9, Prpf19, Pdgfc, LOC625360, C330026H20Rik, 4930483J18Rik, Cyp4x1, Crabp2, Synpo2l, Ighm, Pcdh18, Atf7ip2, Apol10b, Scg5, Ldlrad4,
Fank1, Igfbp1, DBPHT1, AW011956, A330087D11Rik, Atxn1, Taar4, Trim67, Gabra3, Pde7b, Meiob, Rapgef4, Hoxc4, Ube2u, Frmd4a, Acta2, Pax8, Tcp11x2, Gata4, Rhox10, Foxa2, Plet1, Cdk6, Krtap19-3, Lrp5,
Srgn, Aoc3, Ltb, 4833419E13Rik, D130076A03Rik, Ascl2, Vmn1r-ps103, 1700048O20Rik, C77484, Vwa1, Il24, Lrrc63, Skor1, Cubn, Serpina1c, Sfrp4, Krt18, Actg2, Cimap3, Gm5860, Gm9927, Fap, Cphx1, Snord116, Nefm,
Epha1, Slc5a4b, Slc28a2, Ppbp, Wnt4, Tfec, Amer2, Xlr5a, Psg19, 2610300M13Rik, Tlx1, Sox11, Ap1s3, Fgf3, D8Ertd294e, E030047P09Rik, Prkar1b, Hbb-bh1, Ube2l6, Pzp2, Trim15, Prss46, Zbtb32, Gpx6, Krt8,
LOC432488, Lrfn2, Otor, Kcnmb1, Slc47a1, Cdx2, Kng2, Ggta1, Slc35f3, Map3k8, Prtg, Cnn1, Arl4c, Avpr1a, Fam209, Ptprm, Pag1, Nlrp4c, Magohb, 4932416J16Rik, Foxf2, Sertad4, Olfml2b, Zp3, Sh3rf2,
Mettl24, Gm5891, Kctd8, Arl6ip5, 4930412F09Rik, Cav1, Lfng, Prps2, Zfp819, Tdpoz2, Fat3, Tgm1, 1700046C09Rik, Hck, 2210016H18Rik, 9430078K24Rik, Stmn4, Mgat5b, LOC56304, 9930014A18Rik, LOC100040223, Itgb6, Kl, Sgms2, Vmn1r23,
Nlrp10, BC049352

Down-regulated or lower (598):
C030014I23Rik, Afmid, 6720468P15Rik, Ttll8, Trim43b, MCG_21548, Gm5590, Ins1, LOC545261, AU018829, Cdhr5, Proca1, Or13a19, Mybl2, Ly86, Prdm11, Nckap1l, Pou3f2, Glrb, 5830472F04Rik, Dnajc28, Myef2, Chrm3, 2410006H16Rik, Psapl1,
Or52n4, Lmtk2, Zc3h6, Duox2, Bltp1, Hk1os, AW822252, Cyp4a30b, Otx2os1, Tmcc3, Uap1l1, Defa29, Or8b57, Trpm3, Golgb1, A330009N23Rik, 4930453H23Rik, Gm4761, 4930405A21Rik, AU018797, A230107N01Rik, Emx2, Crebrf, Vmn1r212, Xlr,
Tmtc3, Btg1c, Elapor2, Dnajb8, Gm8978, Hrk, Cdhr4, Kcnd2, Pdhx, Slc16a4, Alox12b, Rnf212, Sox21, Adamtsl3, Fam221b, Usp17la, Zfp951, Mgp, Zdhhc19, Hs6st3, 5730419F03Rik, Pla2g4c, Lhx2, Nupr1, Ccer1,
Defb25, Slc60a1, 1700049E17Rik1, Tmsb15a, Brip1, Trp53rkb, Rsph10b, Tbx18, Raet1d, LOC100038746, Itpr3os, Cd200l1, Cstdc1, Pclo, 4930544G11Rik, A730098A19Rik, Rtl5, Cux2, Srrm4os, Agxt, Or4d5, Hbq1a, Ccna1, Dnaja4, Ccdc149,
9430096G21Rik, Ubap1l, Arhgef38, Dnah6, Vmn1r192, Ct45a, Zfp207, Mir503hg, Hoxa1, Slc15a2, 4930458A03Rik, AI451617, Zmat1, B230214O09Rik, Slit2, Sidt2, Erv3, 4930506C21Rik, Tln2, Ch25h, Zim1, Ccl19, Gm12866, Esm1, Snord15a,
Dmrt3, Ube2dnl1, Ly6g6e, Fcgbp, BC049715, N4bp2l1, Epo, Plaat5, Srgap1, Vpreb1b, Tmem175, Wfikkn1, Unc13d, Ebf2, Ep300, 6430548M08Rik, Prr33, 4732440D04Rik, Gsx2, 1700016D18Rik, 5730414N17Rik, Hacl1, Strn, 5430401F13Rik, C730014E05Rik,
Nkd1, Tcl1b4, Sycp3, Adcy4, Mims2, Ddit3, Gm5627, GM6795, Kif26a, 1700093J21Rik, Rnf186, Lrmda, Malat1, Mfsd12, Wdr64, LOC270362, Plekhg1, Slco1b2, Ctsm, E130116L18Rik, Ighv7-3, Zfp422-ps, Colq, LOC639968, Spmip7,
Ctla2b, Rbm41, Tbx3os1, Brdt, D17Ertd165e, Tbx3, Gpr156, Itih6, Pard3, Chrdl2, Lman2l, Fam135b, 1700030M09Rik, Zfp820, 9430069I07Rik, Or2t29, Apba3, Rimbp2, Pgr15l, C630050I24Rik, Cdc42bpa, Prph2, Sema4f, A730094L24Rik, Syt6,
Slc25a34, Nxpe4, 2210039B01Rik, Dsc1, Hoxc9, Arl4d, Flvcr2, Pkd2l1, Bmi1, Drc2, Trim52, Vwa3a, Or4c120, Hoxa9, Myo15a, Col20a1, Mst1r, Il4i1, Hmcn1, Rax, LOC330599, Or56b1b, Nr1i3, AB041803, Ptprt,
Figla, Mmp12, Defb19, Sox8, B3gnt3, Gja3, Slc22a16, Slc36a3, Mzt1, Uox, Or6c216, Tle6, Cst11, D430019H16Rik, 9430024C03Rik, Ankrd2, EG628561, Spdya, Zbtb46, 9530062K07Rik, Speer9-ps1, Tbc1d21, Trpt1, Miox, Depdc5,
Gm11992, Gm6480, Adam22, Cyp2a4, Asb17os, Megf11, 4933407I05Rik, Crispld1, Tmem243, Ptprtos, Frzb, Or51k7, Hoxc13, Hoxc12, Redrum, Hs3st4, Fam131c, 1700028I16Rik, 6430503K07Rik, 1110059G10Rik, 1700060C20Rik, Chrng, Cpxm2, Defa4, G630064G18Rik,
A830018L16Rik, Gdf5, 2200001K16Rik, 1700001J03Rik, Paqr6, Ttc12, 4831440D22Rik, Tlr5, Gm5619, Gckr, Lamp2, Ablim2, Duoxa2, Ypel2, Abhd3, Slc6a1, Apoc2, A930007I19Rik, Rel, Mfrp, Dleu2, Olfml2a, Tead1, Tex24, Fgf20,
Bcl2l10, Speer5-ps1, 4933414I15Rik, Gm7929, Rtn4rl2, Gcgr, Ankrd12, Adcy10, BC035947, Cep350, Zfp518a, Laptm5, Ces5a, Sun2, Zfp944, Syt14, Hoatz, Rtbdn, Gm5821, 4930447J18Rik, Styxl1, A130038J17Rik, Poln, Pnpla5, Srst,
Ccl12, Grb14, Hhat, Isl1, Spesp1, 2700054A10Rik, Cimip2b, Prkch, Lhx5, Prl4a1, Prss51, Lsm14b, 4931440P22Rik, Zic2, Rap1gapos, Otx1, Foxc2, LOC640739, Foxa1, LOC380994, Rft1, Kynu, Patl2, 1700111E14Rik, Grm5,
Cxcl5, Svet1, Dmrt2, Aqp5, Med12, Creb3l3, GM257, Or5an6, C130023O10Rik, Ddn, Fn3k, Apon, Rfpl4b, 4930546C10Rik, Gata3un, Gpr62, Or52h2, Igkv4-63, Eif2c5l, Prl2c3, H2bc18, Or1e1f, Slc5a7, Tmem89, Galntl5,
4930528J11Rik, Stxbp5l, AV226208, Rtf1, Abcb5, Pcdhb21, Drc5, Aqp7, Cpne6, 9630013K17Rik, 1700048B10Rik, 1500015L24Rik, Phactr2, Myo6, Smim45, Bahd1, Kcns1, Tatdn2, Atp6v0a4, Lsmem1, Krtap6-5, 5930430L01Rik, Igkv4-92, Dnah2, 4930471E15Rik,
Apol7b, Tbx4, Npm3, GM6617, Armc9, Or6c208, AW011738, Lyrm1, Ppp1r1b, Celf5, 2900011G08Rik, Mrln, Slc1a1, Or5p69, Cdc26, Kcnmb2, 2310031A07Rik, Zfp641, Cd207, Nova1, Etohi8, BC026513, Wdr17, Dzip3, Hexa,
Slc49a3, Mamstr, Rasgef1a, E030044B06Rik, 1700001F09Rik, 1700028K03Rik, D630024D03Rik, Isl2, AI854517, A230072E10Rik, BC049702, Vmn2r89, Hnf1a, 2900026A02Rik, Thbd, RP23-382C19.4, Inca1, Pp2d1, Rad51ap2, Gm16489, Drc3, A730041O05Rik, Ccser1, Ropn1, Isoc2a,
Gm7244, Igh-V3660, Wipi1, Slc25a51, Hoga1, Stat2, Psrs2, 4930426I24Rik, Treml4, 1810012K08Rik, Vmn1r239-ps, Lrrc15, Pax7, Gm10010, Atp2b3, Gprin2, Htr1f, Esr1, Acox2, Zfp318, Kif17, Slc38a7, Gm8850, Mroh2b, B230119M05Rik,
Asz1, Spock3, Pfn4, Baiap3, D030059C06Rik, Or5w20, Gm5190, Rpl11, Eif1ad15, Lalba, Cpa5, BC006965, Tafa1, Zswim9, 9330209N08Rik, Defa5, Fabp3, Pold4, Foxd4, Syt10, 4930523C07Rik, Tm9sf5, Stfa2, E130202H07Rik, Tmem220,
Dach1, 9430021M05Rik, Dnhd1, Mei1, 2010016I18Rik, Irx2, Hmx2, Smg6, Ankrd22, Pdzd7, Parm1, Fam90a1b, Snord3a, Cidea, Rfx8, Tab3, Vmn2r123, Sult1b1, Dusp10, Hoxc6, Tchh, Cyp2w1, Mycbpap, Prg4, Shisal1,
Krt75, Fam219aos, C330002G04Rik, Stpg3, Tmem273, Gm1627, Zfp520-ps, D830030K20Rik, Inpp4a, Hoxc11, Ppp1r42, 4921516A02Rik, Smim1, Rpsa, Pip4k2b, D15Ertd509e, Trim55, Adcy5, Whamm, Gm5142, Nalcn, 9330132A10Rik, Or8d6, Cdhr2, Taf7l2,
Cfap46, Tmtc2, Dio1, Vax1, Tmem217, Acot12, Nckap5, Or12e10, Ankrd42, Atp2a3, A330048O09Rik, 4930539N22Rik, Rhbdd1, 4930432E11Rik, Prdm9, Pts, Tbx20, Slc5a3, Hoxd11, Aadacl2, Tfpi2, Gatd3a, Trak2, 2010308F09Rik, Gm4793,
Tnxb, Qrich2, Abraxas2, 4930429F24Rik, Gm6999, Arl6ip6, Rab39a, Ube4bos1, 1700034H15Rik, Hsd17b6, 5430440P10Rik, Phactr3, Cenpf, D730003K21Rik, Or10al3, Gm9895, Cadps, Fmo5, 9130015A21Rik, Zc3h12a, Hspa8, Nmnat3, Cyp2t4

Gene list: MYBL2-19796622
Study: PMID:19796622
